Organism: Canis lupus familiaris
Source: Gene Ontology annotations
Aspect: biological process
Evidence codes: IBA biological aspect of ancestor; IEA electronic annotation

Genes annotated directly (1):
- GCM1 (glial cells missing transcription factor 1): involved in, IBA; IEA

Further genes annotated to more specific terms (4):
E2F8, E2F7, SOX15, PLK4

GO term: cell differentiation involved in embryonic placenta development
The process in which a relatively unspecialized cell acquires specialized features of the embryonic placenta.
Identifier: GO:0060706
Parent terms: is a developmental process involved in reproduction; is a cell differentiation; part of embryonic placenta development
Child terms with annotated genes: trophoblast giant cell differentiation (4)
